Organism: Caenorhabditis elegans
Source: WormBase phenotype annotations
Further genes annotated only to more specific terms: 1006

Genes whose perturbation gives this phenotype (89):
- F46F11.1 (Inositol hexakisphosphate and diphosphoinositol-pentakisphosphate kinase): (RNAi) WBPaper00024200
- cye-1 (G1/S-specific cyclin-E): (allele) WBPaper00004382
- cap-2 (F-actin-capping protein subunit beta): (allele) WBPaper00001883
- Y57A10A.5 (SPK domain-containing protein): (RNAi) WBPaper00024200
- bec-1 (Beclin homolog): (RNAi) WBPaper00026705; (RNAi) WBPaper00028973
- tor-2 (Torsin): (RNAi) WBPaper00024200
- rga-8 (Rho-GAP domain-containing protein): (RNAi) WBPaper00024200
- dyn-1 (Dynamin): (RNAi) WBPaper00024200
- drp-1 (Dynamin-1-like protein drp-1): (RNAi) WBPaper00024200
- 21ur-12960 (ncRNA): (allele) WB:WBVar00250506
- capg-2 (CAP-G condensin subunit): (allele) WB:WBVar00250797
- unc-11 (Phosphatidylinositol-binding clathrin assembly protein unc-11): (RNAi) WBPaper00024200
- crt-1 (Calreticulin): (RNAi) WBPaper00024200
- enpl-1 (Endoplasmin homolog): (RNAi) WBPaper00024200
- klp-12 (Kinesin-like protein klp-12): (RNAi) WBPaper00024200
- chc-1 (putative clathrin heavy chain 1): (RNAi) WBPaper00024200
- jac-1 (Fibronectin type-III domain-containing protein;Juxtamembrane domain-associated catenin): (RNAi) WBPaper00024200
- citk-1 (Phorbol-ester/DAG-type domain-containing protein): (RNAi) WBPaper00024200
- eat-3 (Dynamin-like GTPase OPA1, mitochondrial): (RNAi) WBPaper00024200
- mes-2 (Histone-lysine N-methyltransferase mes-2): (RNAi) WBPaper00003144
- npp-20 (Protein SEC13 homolog): (RNAi) WBPaper00024200
- rack-1 (Small ribosomal subunit protein RACK1): (RNAi) WBPaper00024200
- snx-1 (PX domain-containing protein): (RNAi) WBPaper00024200
- copa-1 (Coatomer subunit alpha): (RNAi) WBPaper00024200
- atl-1 (Serine/threonine-protein kinase ATR;non-specific serine/threonine protein kinase): (allele) WBPaper00032112
- atx-2 (Ataxin-2 homolog;Sm domain-containing protein): (RNAi) WBPaper00024200
- F35A5.8 (BAR domain-containing protein;SH3 domain-containing GRB2-like protein B1): (RNAi) WBPaper00024200
- unc-44 (AO66 ankyrin;Ankyrin-2;Trans-sialidase;UNC-44;ZU5 domain-containing protein): (RNAi) WBPaper00024200
- plst-1 (Calponin-homology (CH) domain-containing protein): (allele) WBPaper00055623; (RNAi) WBPaper00024200
- cyn-4 (Peptidyl-prolyl cis-trans isomerase 4): (allele) WBPaper00001883
- Y104H12BR.2: (allele) WBPaper00055623
- gck-1 (Germinal center kinase 1;non-specific serine/threonine protein kinase): (RNAi) WBPaper00024200; (RNAi) WBPaper00055623
- smc-4 (Structural maintenance of chromosomes protein 4): (allele) WB:WBVar00250831
- hum-8 (Myosin motor domain-containing protein): (RNAi) WBPaper00024200
- scyl-1 (Protein kinase domain-containing protein): (RNAi) WBPaper00024200
- act-3 (Actin-3): (RNAi) WBPaper00024200
- act-2 (Actin-2): (RNAi) WBPaper00024200
- hsp-3 (Heat shock 70 kDa protein C): (RNAi) WBPaper00024200
- vab-10 (Calponin-homology (CH) domain-containing protein;GAR domain-containing protein;Microtubule-actin cross-linking factor 1;Nesprin-1;Spectrin beta chain): (RNAi) WBPaper00024200
- R08F11.1 (Glycosyl-hydrolase family 116 catalytic region domain-containing protein;Non-lysosomal glucosylceramidase): (RNAi) WBPaper00024200
- phb-1 (Mitochondrial prohibitin complex protein 1): (RNAi) WBPaper00006039
- ect-2 (Protein ECT2): (RNAi) WBPaper00024200
- C33D9.13 (uncharacterized protein): (RNAi) WBPaper00024200
- atn-1 (Alpha-actinin, sarcomeric): (RNAi) WBPaper00024200
- air-2 (Aurora/IPL1-related protein kinase 2): (RNAi) WBPaper00024200
- rme-1 (Dynamin-type G domain-containing protein): (RNAi) WBPaper00024200
- dbd-5 (uncharacterized protein): (RNAi) WBPaper00006039
- H31G24.1 (Basic proline-rich protein): (RNAi) WBPaper00024200
- fzr-1 (Fizzy-related protein homolog): (RNAi) WBPaper00005137
- esyt-2 (C2 domain-containing protein): (RNAi) WBPaper00024200
- unc-73 (CRAL-TRIO domain-containing protein;DH domain-containing protein;Rho guanine nucleotide exchange factor 26;Triple functional domain protein): (RNAi) WBPaper00024200
- kel-8 (BACK domain-containing protein;BTB domain-containing protein;Kelch-like protein 8): (RNAi) WBPaper00024200
- gck-4 (Protein kinase domain-containing protein): (RNAi) WBPaper00024200
- Y73B3B.1 (Calponin-homology (CH) domain-containing protein): (RNAi) WBPaper00024200
- klp-19 (Kinesin-like protein klp-19): (RNAi) WBPaper00024200
- gdi-1 (Rab GDP dissociation inhibitor): (RNAi) WBPaper00024200
- rab-5 (small monomeric GTPase): (RNAi) WBPaper00024200
- act-4 (Actin;Actin-4): (RNAi) WBPaper00024200
- arf-1 (ADP-ribosylation factor 1-like 2): (RNAi) WBPaper00024200
- let-502 (Rho-associated protein kinase let-502): (RNAi) WBPaper00055623
- nmy-2 (Myosin-11): (RNAi) WBPaper00055623
- Y73B3B.3 (Signal transduction histidine kinase): (RNAi) WBPaper00024200
- F53E2.2 (Actin-depolymerizing factor 1): (RNAi) WBPaper00024200
- sec-3 (Exocyst complex component 1): (RNAi) WBPaper00024200
- pes-7 (Calponin-homology (CH) domain-containing protein): (RNAi) WBPaper00024200
- mel-11 (cGMP-dependent protein kinase interacting domain-containing protein): (RNAi) WBPaper00055623
- phb-2 (Mitochondrial prohibitin complex protein 2): (RNAi) WBPaper00006039
- R09B5.11 (Facilitated glucose transporter homolog): (RNAi) WBPaper00024200
- mog-5 (putative pre-mRNA-splicing factor ATP-dependent RNA helicase mog-5): (allele) WBPaper00001883
- ptc-1 (Protein patched homolog 1;SSD domain-containing protein): (RNAi) WBPaper00024200
- Y47G6A.18 (Golgi phosphoprotein 3 homolog sauron): (RNAi) WBPaper00024200
- dpy-23 (AP-2 complex subunit mu): (RNAi) WBPaper00024200
- fln-1 (Calponin-homology (CH) domain-containing protein;FiLamiN (actin binding protein) homolog): (RNAi) WBPaper00024200
- arx-1 (Actin-related protein 3): (RNAi) WBPaper00024200
- copb-1 (Coatomer subunit beta): (RNAi) WBPaper00024200
- capg-1 (Condensin complex subunit capg-1): (allele) WB:WBVar00250506
- cor-1 (Coronin-like protein cor-1): (RNAi) WBPaper00024200
- eef-1A.1 (Elongation factor 1-alpha): (RNAi) WBPaper00024625
- sec-31 (WD_REPEATS_REGION domain-containing protein): (RNAi) WBPaper00024200
- mog-4 (putative pre-mRNA-splicing factor ATP-dependent RNA helicase mog-4): (allele) WBPaper00001883
- act-1 (Actin-1): (RNAi) WBPaper00024200
- kle-2 (Condensin-2 complex subunit kle-2): (allele) WB:WBVar00250792
- citk-2 (Phorbol-ester/DAG-type domain-containing protein): (RNAi) WBPaper00024200
- ecps-1 (Proteasome component Ecm29 N-terminal domain-containing protein): (RNAi) WBPaper00024200
- cyk-1 (WAPL domain-containing protein): (allele) WBPaper00055623; (RNAi) WBPaper00024200
- sec-23 (Protein transport protein SEC23): (RNAi) WBPaper00024200
- erh-1 (Enhancer of rudimentary homolog): (RNAi) WBPaper00024200
- nex-2 (Annexin): (RNAi) WBPaper00024200
- ccm-3 (Programmed cell death protein 10 homolog): (RNAi) WBPaper00055623

Phenotype: germ cell morphology variant
Any variation in the morphological appearance of germ cells compared to control animals.
Identifier: WBPhenotype:0000900
Parent terms: is a cell type morphology variant
Child terms with annotated genes: sperm morphology variant (40); oocyte morphology variant (693); germ cell cytoplasmic morphology variant (327); germ cell compartment morphology variant (554)
